EPHX2
Homo sapiens, Harmonizome dataset Pathway Commons Protein-Protein Interactions

epoxide hydrolase 2, cytoplasmic. This gene encodes a member of the epoxide hydrolase family. The protein, found in both the cytosol and peroxisomes, binds to specific epoxides and converts them to the corresponding dihydrodiols. Mutations in this gene have been associated with familial hypercholesterolemia. Alternatively spliced transcript variants have been described. [provided by RefSeq, Feb 2012] (NCBI Entrez Gene Database, 2053)

Link: http://www.ncbi.nlm.nih.gov/gene/2053
Set type: interacting protein
Association: protein-protein associations from low-throughput or high-throughput protein-protein interaction data
Measurement: association by data aggregation

Genes (5):
- MVP (major vault protein)
- NIPSNAP3A (nipsnap homolog 3A)
- PEX5 (peroxisomal biogenesis factor 5)
- TERF1 (telomeric repeat binding factor 1)
- UBC (ubiquitin C)
